# respiratory burst after phagocytosis

Organism: Danio rerio
Source: Gene Ontology annotations
Aspect: biological process
Evidence codes: ISS sequence or structural similarity

A phase of elevated metabolic activity, during which oxygen consumption increases, that occurs in neutrophils, monocytes, and macrophages shortly after phagocytosing material. An enhanced uptake of oxygen leads to the production, by an NADH dependent system, of hydrogen peroxide (H2O2), superoxide anions and hydroxyl radicals, which play a part in microbiocidal activity.

Genes annotated directly (1):
- cybc1 (cytochrome b-245 chaperone 1): involved in, ISS

Identifier: GO:0045728
Synonyms: metabolic burst after phagocytosis; oxidative burst after phagocytosis
Parent terms: is a respiratory burst involved in defense response
